Mon1-Ccz1 complex
Xenopus tropicalis, Gene Ontology annotations

A protein complex that functions as a guanine nucleotide exchange factor (GEF) and converts Rab-GDP to Rab-GTP. In S. cerevisiae, this complex consists of at least Mon1 and Ccz1, and serves as a GEF for the Rab Ypt7p.

Identifier: GO:0035658
Parent terms: is a guanyl-nucleotide exchange factor complex; part of late endosome
Aspect: cellular component
Evidence codes: IBA biological aspect of ancestor; IEA electronic annotation

Genes annotated directly (4):
- rmc1 (regulator of MON1-CCZ1): part of, IEA; IBA
- ccz1b (CCZ1 homolog B, vacuolar protein trafficking and biogenesis associated): part of, IEA; IBA
- mon1a (MON1 homolog A, secretory trafficking associated): part of, IBA
- LOC100485203 (vacuolar fusion protein MON1 homolog B): part of, IBA
